Organism: Arabidopsis thaliana
Source: Gene Ontology annotations
Aspect: molecular function
Evidence codes: EXP inferred from experiment; IDA direct assay; IEA electronic annotation

Genes annotated directly (1):
- XYLT (beta-1,2-xylosyltransferase): enables, IDA PMID:10781814; EXP PMID:22024534; IEA

GO term: glycoprotein 2-beta-D-xylosyltransferase activity
Catalysis of the reaction: N(4)-{N-acetyl-beta-D-glucosaminyl-(1->2)-alpha-D-mannosyl-(1->3)-[N-acetyl-beta-D-glucosaminyl-(1->2)-alpha-D-mannosyl-(1->6)]-beta-D-mannosyl-(1->4)-N-acetyl-beta-D-glucosaminyl-(1->4)-N-acetyl-beta-D-glucosaminyl}-L-asparagine + UDP-alpha-D-xylose = N(4)-{N-acetyl-beta-D-glucosaminyl-(1->2)-alpha-D-mannosyl-(1->3)-[N-acetyl-beta-D-glucosaminyl-(1->2)-alpha-D-mannosyl-(1->6)]-[beta-D-xylosyl-(1->2)]-beta-D-mannosyl-(1->4)-N-acetyl-beta-D-glucosaminyl-(1->4)-N-acetyl-beta-D-glucosaminyl}-L-asparagine + H+ + UDP.
Identifier: GO:0050513
Synonyms: glycoprotein 2-b-D-xylosyltransferase activity
Parent terms: is a UDP-xylosyltransferase activity
